Organism: Homo sapiens
Source: Enrichr library PFOCR Pathways 2023
Set type: genes read from a pathway figure of a published paper
Resource: https://pfocr.wikipathways.org/

Genes (9):
- IRF9 (interferon regulatory factor 9)
- JAK1 (Janus kinase 1)
- NFKB1 (nuclear factor kappa B subunit 1)
- STAT1 (signal transducer and activator of transcription 1)
- STAT2 (signal transducer and activator of transcription 2)
- TK2 (thymidine kinase 2)
- TNF (tumor necrosis factor)
- TYK2 (tyrosine kinase 2)
- VDR (vitamin D receptor)

Gene set: PMC7756074 F7
Study: PMC7756074
